Organism: Homo sapiens
Source: Harmonizome dataset HMDB Metabolites of Enzymes
Set type: metabolite
Association: protein-metabolite associations by manual literature curation
Measurement: association by literature curation

Genes (34):
DGAT2, CPT1B, MOGAT3, LIPF, CETP, SLC27A1, MOGAT1, LIPA, PLB1, PNPLA4, PNLIPRP1, PNLIP, MGLL, APOB, APOC3, DGAT1, CPT2, LIPG, APOA1, PNPLA3, CD36, LPL, CES1, LIPE, APOA5,
LIPC, MOGAT2, APOA4, APOE, PNLIPRP2, P4HB, CEL, CPT1A, MTTP

Gene list: TG(14:1(9Z)/18:3(9Z,12Z,15Z)/20:3n6)
Link: http://www.hmdb.ca/metabolites/HMDB48264
